Organism: Homo sapiens
Source: Enrichr library DisGeNET
Set type: genes associated with a disease
Resource: https://www.disgenet.org

Genes (98):
- ATN1 (atrophin 1)
- ATP11A (ATPase phospholipid transporting 11A)
- ATP5F1E (ATP synthase F1 subunit epsilon)
- ATP5PF (ATP synthase peripheral stalk subunit F6)
- BCS1L (BCS1 ubiquinol-cytochrome c reductase complex chaperone)
- CDSN (corneodesmosin)
- COX10 (cytochrome c oxidase assembly factor heme A:farnesyltransferase COX10)
- COX15 (cytochrome c oxidase assembly factor COX15)
- COX5A (cytochrome c oxidase subunit 5A)
- COX8A (cytochrome c oxidase subunit 8A)
- CPOX (coproporphyrinogen oxidase)
- DLD (dihydrolipoamide dehydrogenase)
- DNAH8 (dynein axonemal heavy chain 8)
- ECHS1 (enoyl-CoA hydratase, short chain 1)
- EDN1 (endothelin 1)
- EDN3 (endothelin 3)
- EDNRB (endothelin receptor type B)
- EMC3 (ER membrane protein complex subunit 3)
- FARP2 (FERM, ARH/RhoGEF and pleckstrin domain protein 2)
- FOXRED1 (FAD dependent oxidoreductase domain containing 1)
- GFM1 (G elongation factor mitochondrial 1)
- GH1 (growth hormone 1)
- GHR (growth hormone receptor)
- GTPBP3 (GTP binding protein 3, mitochondrial)
- GYG2 (glycogenin 2)
- HIBCH (3-hydroxyisobutyryl-CoA hydrolase)
- HSD17B6 (hydroxysteroid 17-beta dehydrogenase 6)
- IARS2 (isoleucyl-tRNA synthetase 2, mitochondrial)
- KIDINS220 (kinase D interacting substrate 220)
- KITLG (KIT ligand)
- LIAS (lipoic acid synthetase)
- LIPT1 (lipoyltransferase 1)
- LRPPRC (leucine rich pentatricopeptide repeat containing)
- MRPS34 (mitochondrial ribosomal protein S34)
- MSH6 (mutS homolog 6)
- MT-ATP6 (mitochondrially encoded ATP synthase 6)
- MT-CO1 (mitochondrially encoded cytochrome c oxidase I)
- MT-ND1 (mitochondrially encoded NADH dehydrogenase 1)
- MT-ND2 (mitochondrially encoded NADH dehydrogenase 2)
- MT-ND3 (mitochondrially encoded NADH dehydrogenase 3)
- MT-ND4 (mitochondrially encoded NADH dehydrogenase 4)
- MT-ND5 (mitochondrially encoded NADH dehydrogenase 5)
- MT-ND6 (mitochondrially encoded NADH dehydrogenase 6)
- MT-TK (mitochondrially encoded tRNA lysine)
- MT-TW (mitochondrially encoded tRNA tryptophan)
- MTFMT (mitochondrial methionyl-tRNA formyltransferase)
- MTO1 (mitochondrial tRNA translation optimization 1)
- MTRFR (mitochondrial translation release factor in rescue)
- NARS1 (asparaginyl-tRNA synthetase 1)
- NARS2 (asparaginyl-tRNA synthetase 2, mitochondrial)
- NDUFA1 (NADH:ubiquinone oxidoreductase subunit A1)
- NDUFA10 (NADH:ubiquinone oxidoreductase subunit A10)
- NDUFA12 (NADH:ubiquinone oxidoreductase subunit A12)
- NDUFA2 (NADH:ubiquinone oxidoreductase subunit A2)
- NDUFA9 (NADH:ubiquinone oxidoreductase subunit A9)
- NDUFAF2 (NADH:ubiquinone oxidoreductase complex assembly factor 2)
- NDUFAF3 (NADH:ubiquinone oxidoreductase complex assembly factor 3)
- NDUFAF4 (NADH:ubiquinone oxidoreductase complex assembly factor 4)
- NDUFAF5 (NADH:ubiquinone oxidoreductase complex assembly factor 5)
- NDUFAF6 (NADH:ubiquinone oxidoreductase complex assembly factor 6)
- NDUFS1 (NADH:ubiquinone oxidoreductase core subunit S1)
- NDUFS2 (NADH:ubiquinone oxidoreductase core subunit S2)
- NDUFS3 (NADH:ubiquinone oxidoreductase core subunit S3)
- NDUFS4 (NADH:ubiquinone oxidoreductase subunit S4)
- NDUFS7 (NADH:ubiquinone oxidoreductase core subunit S7)
- NDUFS8 (NADH:ubiquinone oxidoreductase core subunit S8)
- NDUFV1 (NADH:ubiquinone oxidoreductase core subunit V1)
- NDUFV2 (NADH:ubiquinone oxidoreductase core subunit V2)
- NF1 (neurofibromin 1)
- NPTX2 (neuronal pentraxin 2)
- OGDH (oxoglutarate dehydrogenase)
- PDHA1 (pyruvate dehydrogenase E1 subunit alpha 1)
- PDHB (pyruvate dehydrogenase E1 subunit beta)
- PDHX (pyruvate dehydrogenase complex component X)
- PDP1 (pyruvate dehydrogenase phosphatase catalytic subunit 1)
- PDSS2 (decaprenyl diphosphate synthase subunit 2)
- PET100 (PET100 cytochrome c oxidase chaperone)
- PGD (phosphogluconate dehydrogenase)
- PNPT1 (polyribonucleotide nucleotidyltransferase 1)
- POLG (DNA polymerase gamma, catalytic subunit)
- PTGS1 (prostaglandin-endoperoxide synthase 1)
- PTPN11 (protein tyrosine phosphatase non-receptor type 11)
- SCO2 (synthesis of cytochrome C oxidase 2)
- SDHA (succinate dehydrogenase complex flavoprotein subunit A)
- SDHAF1 (succinate dehydrogenase complex assembly factor 1)
- SDHB (succinate dehydrogenase complex iron sulfur subunit B)
- SLC19A3 (solute carrier family 19 member 3)
- SOD2 (superoxide dismutase 2)
- SRSF2 (serine and arginine rich splicing factor 2)
- SURF1 (SURF1 cytochrome c oxidase assembly factor)
- TACO1 (translational activator of cytochrome c oxidase I)
- TFPI (tissue factor pathway inhibitor)
- TKT (transketolase)
- TRI-AAT9-1 (tRNA-Ile (anticodon AAT) 9-1)
- TRMU (tRNA mitochondrial 2-thiouridylase)
- TSFM (Ts translation elongation factor, mitochondrial)
- TXNRD1 (thioredoxin reductase 1)
- VTN (vitronectin)

Gene list: Leigh Disease
